Organism: Candida parapsilosis CDC317
Source: Gene Ontology annotations
Aspect: molecular function
Evidence codes: ISM sequence model

Genes annotated directly (2):
- tW(CCA)1: enables, ISM PMID:9023104
- tW(CCA)2: enables, ISM PMID:9023104

GO term: UGG codon-amino acid adaptor activity
A triplet codon-amino acid adaptor activity that recognizes a UGG codon.
Identifier: GO:0033416
Synonyms: TGG codon-amino acid adaptor activity
Parent terms: is a triplet codon-amino acid adaptor activity
